Organism: Canis lupus familiaris
Source: Gene Ontology annotations
Aspect: molecular function
Evidence codes: IBA biological aspect of ancestor; IEA electronic annotation

Genes annotated directly (2):
- AZIN1 (antizyme inhibitor 1): enables, IBA; IEA
- ODC1: enables, IEA; IBA

GO term: ornithine decarboxylase activity
Catalysis of the reaction: L-ornithine + H+ = CO2 + putrescine.
Identifier: GO:0004586
Parent terms: is a carboxy-lyase activity
